CPEB1-AS1
Homo sapiens, Enrichr library lncHUB lncRNA Co-Expression

Set type: genes whose expression correlates most with the named gene across public RNA-seq samples
Resource: https://amp.pharm.mssm.edu/lnchub/

Genes (100):
- ADD2 (adducin 2)
- ADGRA1 (adhesion G protein-coupled receptor A1)
- AP3B2 (adaptor related protein complex 3 subunit beta 2)
- APLP1 (amyloid beta precursor like protein 1)
- ATP1A3 (ATPase Na+/K+ transporting subunit alpha 3)
- ATP6V1B2 (ATPase H+ transporting V1 subunit B2)
- B4GAT1 (beta-1,4-glucuronyltransferase 1)
- BEGAIN (brain enriched guanylate kinase associated)
- BEX1 (brain expressed X-linked 1)
- BRSK1 (BR serine/threonine kinase 1)
- BSCL2 (BSCL2 lipid droplet biogenesis associated, seipin)
- CACNA1B (calcium voltage-gated channel subunit alpha1 B)
- CCDC181 (coiled-coil domain containing 181)
- CDK5R2 (cyclin dependent kinase 5 regulatory subunit 2)
- CDS2 (CDP-diacylglycerol synthase 2)
- CELF3 (CUGBP Elav-like family member 3)
- CELF4 (CUGBP Elav-like family member 4)
- CELF6 (CUGBP Elav-like family member 6)
- CHGB (chromogranin B)
- CHRNB4 (cholinergic receptor nicotinic beta 4 subunit)
- CPEB1 (cytoplasmic polyadenylation element binding protein 1)
- DCTN1 (dynactin subunit 1)
- DIABLO (diablo IAP-binding mitochondrial protein)
- DISP2 (dispatched RND transporter family member 2)
- DUSP26 (dual specificity phosphatase 26)
- DYNC1I1 (dynein cytoplasmic 1 intermediate chain 1)
- DZIP3 (DAZ interacting zinc finger protein 3)
- EFR3B (EFR3 homolog B)
- ELAVL2 (ELAV like RNA binding protein 2)
- FAIM2 (Fas apoptotic inhibitory molecule 2)
- FAM162B (family with sequence similarity 162 member B)
- FBLL1 (fibrillarin like rRNA 2'-O-methyltransferase 1)
- FBXO10 (F-box protein 10)
- FRRS1L (ferric chelate reductase 1 like)
- GDI1 (GDP dissociation inhibitor 1)
- GNAO1 (G protein subunit alpha o1)
- GPRASP1 (G protein-coupled receptor associated sorting protein 1)
- GPRASP2 (G protein-coupled receptor associated sorting protein 2)
- HABP4 (hyaluronan binding protein 4)
- HCN4 (hyperpolarization activated cyclic nucleotide gated potassium channel 4)
- HNRNPUL2-BSCL2 (HNRNPUL2-BSCL2 readthrough (NMD candidate))
- INA (internexin neuronal intermediate filament protein alpha)
- INPP5F (inositol polyphosphate-5-phosphatase F)
- IQCF1 (IQ motif containing F1)
- JAKMIP1 (janus kinase and microtubule interacting protein 1)
- JPH4 (junctophilin 4)
- KCNQ2 (potassium voltage-gated channel subfamily Q member 2)
- KIF1A (kinesin family member 1A)
- KIF26A (kinesin family member 26A)
- KIF3A (kinesin family member 3A)
- MAP6 (microtubule associated protein 6)
- MKRN1 (makorin ring finger protein 1)
- MPP2 (MAGUK p55 scaffold protein 2)
- NACAD (NAC alpha domain containing)
- NALCN (sodium leak channel, non-selective)
- NAP1L5 (nucleosome assembly protein 1 like 5)
- NDRG4 (NDRG family member 4)
- NEIL2 (nei like DNA glycosylase 2)
- NLRP9 (NLR family pyrin domain containing 9)
- NR6A1 (nuclear receptor subfamily 6 group A member 1)
- NYAP1 (neuronal tyrosine phosphorylated phosphoinositide-3-kinase adaptor 1)
- P2RX6 (purinergic receptor P2X 6)
- PAK3 (p21 (RAC1) activated kinase 3)
- PHOX2A (paired like homeobox 2A)
- PLCD4 (phospholipase C delta 4)
- PNMA1 (PNMA family member 1)
- QDPR (quinoid dihydropteridine reductase)
- RAB3C (RAB3C, member RAS oncogene family)
- REEP2 (receptor accessory protein 2)
- RIMBP2 (RIMS binding protein 2)
- RIPPLY2 (ripply transcriptional repressor 2)
- RNF17 (ring finger protein 17)
- RNF216 (ring finger protein 216)
- RUNDC3A (RUN domain containing 3A)
- SCAMP5 (secretory carrier membrane protein 5)
- SCG5 (secretogranin V)
- SCN3B (sodium voltage-gated channel beta subunit 3)
- SLC22A17 (solute carrier family 22 member 17)
- SLC24A2 (solute carrier family 24 member 2)
- SLC4A8 (solute carrier family 4 member 8)
- SPOCK3 (SPARC (osteonectin), cwcv and kazal like domains proteoglycan 3)
- ST8SIA3 (ST8 alpha-N-acetyl-neuraminide alpha-2,8-sialyltransferase 3)
- SYP (synaptophysin)
- TAGLN3 (transgelin 3)
- TCEAL6 (transcription elongation factor A like 6)
- TCEAL7 (transcription elongation factor A like 7)
- TERF2IP (TERF2 interacting protein)
- TIAM1 (TIAM Rac1 associated GEF 1)
- TMCC2 (transmembrane and coiled-coil domain family 2)
- TMEM151A (transmembrane protein 151A)
- TMEM179 (transmembrane protein 179)
- TMOD1 (tropomodulin 1)
- TSTD2 (thiosulfate sulfurtransferase like domain containing 2)
- TUB (TUB bipartite transcription factor)
- UNC79 (unc-79 subunit of NALCN channel complex)
- UNC80 (unc-80 subunit of NALCN channel complex)
- VPS33A (VPS33A core subunit of CORVET and HOPS complexes)
- YPEL4 (yippee like 4)
- ZNF540 (zinc finger protein 540)
- ZNF578 (zinc finger protein 578)
